lisuride
Homo sapiens, DrugCentral

Targets (23):
- ADRA1A (adrenoceptor alpha 1A): antagonist; pKi 8.3; gpcr
- ADRA1B (adrenoceptor alpha 1B): pKi 7.78; gpcr
- ADRA1D (adrenoceptor alpha 1D): pKi 8.037; gpcr
- ADRA2A (adrenoceptor alpha 2A): pKi 9.936; gpcr
- ADRA2B (adrenoceptor alpha 2B): pKi 9.625; gpcr
- ADRA2C (adrenoceptor alpha 2C): pKi 9.203; gpcr
- ADRB1 (adrenoceptor beta 1): pKi 6.491; gpcr
- ADRB2 (adrenoceptor beta 2): pKi 7.538; gpcr
- CYP2D6 (cytochrome P450 family 2 subfamily D member 6 (gene/pseudogene)): pIC50 7.796; enzyme
- DRD1 (dopamine receptor D1): pKi 7.11; gpcr
- DRD2 (dopamine receptor D2): pKi 9.3; gpcr
- DRD3 (dopamine receptor D3): pKi 8.77; gpcr
- DRD4 (dopamine receptor D4): agonist; pKi 8.3; gpcr
- DRD5 (dopamine receptor D5): agonist; pKi 8.5; gpcr
- HRH1 (histamine receptor H1): pKi 7.721; gpcr
- HRH2 (histamine receptor H2): pKi 5.991; gpcr
- HTR1A (5-hydroxytryptamine receptor 1A): pKi 9.4; gpcr
- HTR1B (5-hydroxytryptamine receptor 1B): agonist; pKi 7.7; gpcr
- HTR1D (5-hydroxytryptamine receptor 1D): agonist; pKi 9; gpcr
- HTR2A (5-hydroxytryptamine receptor 2A): pKi 9.061; gpcr
- HTR2B (5-hydroxytryptamine receptor 2B): antagonist; mechanism of action; pKi 8.489; gpcr
- HTR2C (5-hydroxytryptamine receptor 2C): agonist; pKi 8.3; gpcr
- HTR6 (5-hydroxytryptamine receptor 6): pKi 8.259; gpcr
